MMP20 (Homo sapiens): relations recorded in curated interaction databases

MMP20 interacts with ACAN (HPRD) [PMID 10922468]; DIABLO (BioGRID) [PMID 31536960]; FH (BioGRID) [PMID 31536960]; YWHAE (BioGRID) [PMID 31536960].